Organism: Homo sapiens
Source: ChEA3 tissue library, liver
Content: genes co-expressed with the factor in samples of this tissue

Co-expressed genes (300):
RPN2, SF3B2, EDA, RCC2P6, GPHA2, DDX27, HSP90AB1, SLC26A6, SPSB2, NEU1, CD2BP2, EIF3C, SLC7A6, CPE, CNOT11, SLC39A7, ZNF48, SEMA3B, XPO5, NALF2, TCP1, TMEM89, LRRC1, PYCR1, NOMO1,
DAGLA, NCAPD2P1, DVL2, ATAD3A, CPSF4, LRRC42, DDB1, DUSP13B, ENTPD6, CABLES2, APLP2, RNF224, AFP, DUSP9, DDOST, MVD, CCT6A, CADM4, TRIM71, IWS1, ACLY, TMEM201, SLC34A3, CCT7, CCDC137,
EPOP, NFRKB, ABCF1, MOGS, STK32C, PRPF6, VAT1, THOC5, STX3, STOX1, PGP, YTHDF1, LMTK3, NUCLEOLIN, COASY, CCNE1, DHX38, IGF2BP1, DHRS11, PRKCSH, ZBTB9, RP5-1187M17.10, CCAR2, FTSJ3, PACSIN2,
TRNP1, MAP7D2, POLR3E, ATP5MF-PTCD1, MAP3K9, BIN1, GPATCH3, RBM11, ACAP3, ATAD3B, ZNF222, NAP1L4P1, ZNF614, GPC3, RALY, AP000351.13, AEN, BYSL, SAE1, SPINDOC, VCP, AXIN1, LRTM2, AIFM3, TFCP2L1,
ABCC10, SMPD4, WDR46, MAGEF1, RAB35, SMYD5, RAD54L, ELP1, CEP85, SPATA2, NECAB3, CDK16, AP3D1, RP11-241F15.7, REEP1, TPD52L2, TOMM34, STK39, DLG5, DPP3, MAP2K2, GALR2, FOXK2, MAPK12, DOCK3,
CHST10, RP11-146E13.5, SLC3A2, PLEKHG6, ACIN1, NT5DC2, TRIM24, EIF3B, SKP2, TRIM11, HNRNPA1P27, FOXP4, TBC1D10B, ILF2, RRP36, NPM2, MUS81, IGSF3, UNC45A, ZRANB3, SCYL1, HROB, CDK5RAP1, KLC2, DDX56,
ARHGEF16, SCAMP2, PRMT2IP, WRAP73, SPINT1, ZNF79, XRCC6, REXO4, SOAT2, KRTAP3-1, ARFGAP1, ALDH18A1, RNF40, GPR160, CASKIN1, PAGR1, LL0XNC01-131B10.2, RNF31, FLII, TOE1, TAS1R1, SNX8, SF3A3, CLCN2, CRLF1,
RABL6, KLHL14, GOLGA2P7, CSTF2, KCNG3, RGS9BP, VIL1, BRMS1, ZNF607, AC078899.3, SLC7A6OS, IGF2BP2, ZNF165, GBF1, PWWP3B, ADAM11, MAGED4B, VSTM5, CDC42BPG, MOB3B, CPNE1, PRDX1, XKRX, NPM3, PDCD11,
STT3A, NOL6, AC018463.5, RAB11FIP4, DLAT, PVR, RPL27, FAM50A, POU4F1, U2AF2, PLEKHH1, COL9A3, KRT37, P2RY6, SCNN1A, CHMP4B, CCT4, SQLE, NSMF, ZNF189, CAPN10, POLR3A, PPP6R1, FBXO2, EFTUD2,
ERCC3, PLEKHB2, STIP1, MEN1, MCM3, RCC1, CTB-50L17.10, RPS6KA3, APC2, CMTM4, ATXN7L3, IL37, F2RL1, TMEM51, S100A13, NAGPA, GTF3C1, ANO9, C1orf116, SH3GL1P2, AC226119.4, BAG6, TMEM164, AATF, SLC29A2,
TRIM28, RIC8A, SLC22A31, FREY1, GGTLC5P, PRMT5, RP4-595K12.2, GPR39, S100A1, MAPRE1, STK25, PSMD3, LHB, YKT6, KPNA3, SREBF2, BUD13, CCDC183, PRKCZ, NPC1, PPM1G, KB-1125A3.14, TMEM59L, ALYREF, CCNJ,
SURF4, SLC25A36, RP11-366M4.14, DCAF7, NOC2L, AK4, MTFR2, TOP3B, PYGB, RRP9, FASN, PRIMA1, AC090774.2, SPINK1, GSK3A, CC2D1A, HSPA5, GOLM1, BOD1, SND1, NEDD4L, KHNYN, EDC4, NOP9, KIFBP

Transcription factor: TIGD3 (tigger transposable element derived 3)
